CRX
Homo sapiens, Enrichr library Transcription Factor PPIs

Set type: proteins that physically interact with the named protein or belong to its complex

Genes (14):
- CREBBP (CREB binding lysine acetyltransferase)
- M1AP (meiosis 1 associated protein)
- SP1 (Sp1 transcription factor)
- SP3 (Sp3 transcription factor)
- SP4 (Sp4 transcription factor)
- NR2E3 (nuclear receptor subfamily 2 group E member 3)
- BANF1 (barrier to autointegration nuclear assembly factor 1)
- IPO13 (importin 13)
- EP300 (EP300 lysine acetyltransferase)
- MDFI (MyoD family inhibitor)
- NRL (neural retina leucine zipper)
- ATXN7 (ataxin 7)
- PDC (phosducin)
- RAX2 (retina and anterior neural fold homeobox 2)
